Organism: Homo sapiens
Source: Gene Ontology annotations
Aspect: biological process
Evidence codes: ISS sequence or structural similarity

Genes annotated directly (1):
- TBX20 (T-box transcription factor 20): involved in, ISS

Further genes annotated to more specific terms (1):
- TAF10 (TATA-box binding protein associated factor 10)

GO term: lateral mesoderm formation
The process that gives rise to the lateral mesoderm. This process pertains to the initial formation of the structure from unspecified parts.
Identifier: GO:0048370
Synonyms: lateral plate mesoderm biosynthesis; lateral plate mesoderm formation
Parent terms: is a mesoderm formation; part of lateral mesoderm morphogenesis
Child terms with annotated genes: lateral mesodermal cell differentiation (1)
